Organism: Homo sapiens
Source: miEAA, MNDR precursor

microRNAs (325):
hsa-let-7a-1, hsa-let-7a-2, hsa-let-7a-3, hsa-let-7f-1, hsa-let-7f-2, hsa-let-7g, hsa-mir-1-1, hsa-mir-1-2, hsa-mir-100, hsa-mir-101-1, hsa-mir-101-2, hsa-mir-103a-1, hsa-mir-103a-2, hsa-mir-106a, hsa-mir-106b, hsa-mir-107, hsa-mir-10a, hsa-mir-10b, hsa-mir-1180, hsa-mir-1183, hsa-mir-1207, hsa-mir-122, hsa-mir-1224, hsa-mir-1227, hsa-mir-1228,
hsa-mir-1229, hsa-mir-1234, hsa-mir-1236, hsa-mir-124-1, hsa-mir-124-2, hsa-mir-124-3, hsa-mir-1245b, hsa-mir-1247, hsa-mir-1249, hsa-mir-125a, hsa-mir-125b-1, hsa-mir-125b-2, hsa-mir-126, hsa-mir-1266, hsa-mir-127, hsa-mir-1275, hsa-mir-128-1, hsa-mir-128-2, hsa-mir-1287, hsa-mir-129-1, hsa-mir-129-2, hsa-mir-1296, hsa-mir-1299, hsa-mir-1301, hsa-mir-1303,
hsa-mir-130a, hsa-mir-130b, hsa-mir-132, hsa-mir-133a-1, hsa-mir-133b, hsa-mir-135a-1, hsa-mir-135a-2, hsa-mir-137, hsa-mir-139, hsa-mir-140, hsa-mir-141, hsa-mir-142, hsa-mir-143, hsa-mir-145, hsa-mir-146a, hsa-mir-146b, hsa-mir-148a, hsa-mir-149, hsa-mir-150, hsa-mir-151a, hsa-mir-151b, hsa-mir-155, hsa-mir-15b, hsa-mir-16-1, hsa-mir-16-2,
hsa-mir-17, hsa-mir-181a-2, hsa-mir-181b-1, hsa-mir-181b-2, hsa-mir-181c, hsa-mir-182, hsa-mir-183, hsa-mir-184, hsa-mir-185, hsa-mir-186, hsa-mir-187, hsa-mir-188, hsa-mir-18a, hsa-mir-1909, hsa-mir-190b, hsa-mir-191, hsa-mir-1915, hsa-mir-192, hsa-mir-193a, hsa-mir-193b, hsa-mir-194-1, hsa-mir-194-2, hsa-mir-195, hsa-mir-196a-1, hsa-mir-196a-2,
hsa-mir-196b, hsa-mir-199a-1, hsa-mir-199a-2, hsa-mir-199b, hsa-mir-19a, hsa-mir-200a, hsa-mir-200b, hsa-mir-200c, hsa-mir-202, hsa-mir-204, hsa-mir-206, hsa-mir-20a, hsa-mir-21, hsa-mir-210, hsa-mir-212, hsa-mir-214, hsa-mir-218-1, hsa-mir-218-2, hsa-mir-219a-1, hsa-mir-22, hsa-mir-221, hsa-mir-222, hsa-mir-223, hsa-mir-224, hsa-mir-2355,
hsa-mir-25, hsa-mir-26a-1, hsa-mir-26b, hsa-mir-27a, hsa-mir-296, hsa-mir-299, hsa-mir-29a, hsa-mir-29c, hsa-mir-301a, hsa-mir-302a, hsa-mir-302b, hsa-mir-302c, hsa-mir-302d, hsa-mir-302e, hsa-mir-302f, hsa-mir-30a, hsa-mir-30b, hsa-mir-30c-1, hsa-mir-30c-2, hsa-mir-31, hsa-mir-3151, hsa-mir-3186, hsa-mir-32, hsa-mir-320a, hsa-mir-320e,
hsa-mir-323a, hsa-mir-323b, hsa-mir-324, hsa-mir-328, hsa-mir-330, hsa-mir-331, hsa-mir-335, hsa-mir-337, hsa-mir-338, hsa-mir-33a, hsa-mir-340, hsa-mir-342, hsa-mir-34a, hsa-mir-34b, hsa-mir-34c, hsa-mir-361, hsa-mir-362, hsa-mir-363, hsa-mir-365a, hsa-mir-365b, hsa-mir-369, hsa-mir-370, hsa-mir-371a, hsa-mir-372, hsa-mir-373,
hsa-mir-374a, hsa-mir-374b, hsa-mir-375, hsa-mir-376b, hsa-mir-376c, hsa-mir-378a, hsa-mir-378c, hsa-mir-378e, hsa-mir-378f, hsa-mir-378g, hsa-mir-378h, hsa-mir-378i, hsa-mir-382, hsa-mir-383, hsa-mir-3940, hsa-mir-409, hsa-mir-411, hsa-mir-421, hsa-mir-422a, hsa-mir-423, hsa-mir-424, hsa-mir-425, hsa-mir-429, hsa-mir-431, hsa-mir-432,
hsa-mir-433, hsa-mir-449a, hsa-mir-450b, hsa-mir-451a, hsa-mir-451b, hsa-mir-452, hsa-mir-4732, hsa-mir-4758, hsa-mir-485, hsa-mir-486-1, hsa-mir-487a, hsa-mir-487b, hsa-mir-489, hsa-mir-491, hsa-mir-494, hsa-mir-495, hsa-mir-497, hsa-mir-498, hsa-mir-499a, hsa-mir-499b, hsa-mir-500b, hsa-mir-501, hsa-mir-502, hsa-mir-503, hsa-mir-504,
hsa-mir-505, hsa-mir-507, hsa-mir-508, hsa-mir-510, hsa-mir-511, hsa-mir-513a-1, hsa-mir-513a-2, hsa-mir-513b, hsa-mir-513c, hsa-mir-515-1, hsa-mir-515-2, hsa-mir-516a-1, hsa-mir-516a-2, hsa-mir-516b-1, hsa-mir-516b-2, hsa-mir-517a, hsa-mir-517c, hsa-mir-518c, hsa-mir-518e, hsa-mir-518f, hsa-mir-519a-1, hsa-mir-519a-2, hsa-mir-519b, hsa-mir-519c, hsa-mir-519e,
hsa-mir-520a, hsa-mir-520b, hsa-mir-520c, hsa-mir-520d, hsa-mir-520e, hsa-mir-520g, hsa-mir-522, hsa-mir-523, hsa-mir-524, hsa-mir-525, hsa-mir-526a-1, hsa-mir-526a-2, hsa-mir-526b, hsa-mir-527, hsa-mir-539, hsa-mir-542, hsa-mir-548b, hsa-mir-548c, hsa-mir-551a, hsa-mir-552, hsa-mir-570, hsa-mir-574, hsa-mir-577, hsa-mir-582, hsa-mir-584,
hsa-mir-590, hsa-mir-591, hsa-mir-593, hsa-mir-595, hsa-mir-601, hsa-mir-605, hsa-mir-610, hsa-mir-615, hsa-mir-616, hsa-mir-619, hsa-mir-624, hsa-mir-625, hsa-mir-628, hsa-mir-629, hsa-mir-630, hsa-mir-638, hsa-mir-640, hsa-mir-642a, hsa-mir-642b, hsa-mir-650, hsa-mir-654, hsa-mir-655, hsa-mir-658, hsa-mir-659, hsa-mir-660,
hsa-mir-661, hsa-mir-668, hsa-mir-671, hsa-mir-675, hsa-mir-7-1, hsa-mir-7-2, hsa-mir-7-3, hsa-mir-744, hsa-mir-758, hsa-mir-760, hsa-mir-766, hsa-mir-767, hsa-mir-769, hsa-mir-873, hsa-mir-874, hsa-mir-885, hsa-mir-9-1, hsa-mir-9-2, hsa-mir-9-3, hsa-mir-92b, hsa-mir-93, hsa-mir-938, hsa-mir-942, hsa-mir-95, hsa-mir-96

microRNA set: Gastric neoplasms
